Organism: Caenorhabditis elegans
Source: WormBase phenotype annotations

Genes whose perturbation gives this phenotype (25):
- acr-12 (AcetylCholine Receptor): (allele) WBPaper00042180
- acr-16 (Acetylcholine receptor subunit alpha-type acr-16): (allele) WBPaper00034730
- dbl-1 (Protein dbl-1): (allele) WBPaper00031872
- eat-4 (Major facilitator superfamily (MFS) profile domain-containing protein;putative vesicular glutamate transporter eat-4): (allele) WBPaper00032216
- F58H1.7 (Prohormone-4): (RNAi) WBPaper00053454
- glr-1 (Glutamate receptor 1): (allele) WBPaper00032216
- lev-8 (AcetylCholine Receptor): (allele) WBPaper00034730
- mps-1 (MiRP K channel accessory Subunit): (allele) WBPaper00033073
- nra-2 (Nicalin): (allele) WBPaper00034730
- nra-4 (Nicotinic receptor-associated protein 4): (allele) WBPaper00034730
- oig-4 (Immunoglobulin domain-containing protein oig-4): (allele) WBPaper00038066
- R186.13 (ncRNA): (allele) WBPaper00033073
- shw-3 (BTB domain-containing protein): (allele) WBPaper00033073
- slo-1 (BK channel;Calcium-activated potassium channel slo-1): (allele) WBPaper00005015; (allele) WBPaper00039987
- snt-1 (C2 domain-containing protein;Synaptotagmin-1): (allele) WBPaper00032190
- stg-2 (STarGazin (mammalian calcium channel) homolog): (allele) WBPaper00032216
- stn-1 (Syntrophin-1): (allele) WBPaper00039987
- unc-13 (Phorbol ester/diacylglycerol-binding protein unc-13;Protein kinase C): (allele) WBPaper00032190
- unc-26 (Synaptojanin): (allele) WBPaper00032190
- unc-38 (Acetylcholine receptor subunit alpha-type unc-38): (allele) WBPaper00034730
- unc-43 (Calcium/calmodulin-dependent protein kinase II association-domain domain-containing protein;Calcium/calmodulin-dependent protein kinase type II): (allele) WBPaper00031872
- unc-47 (Vesicular GABA transporter): (allele) WBPaper00032190
- unc-49 (Gamma-aminobutyric acid receptor subunit beta;Neur_chan_memb domain-containing protein;Neurotransmitter-gated ion-channel ligand-binding domain-containing protein;Neurotransmitter-gated ion-channel transmembrane domain-containing protein;uncharacterized protein): (allele) WBPaper00032190
- unc-64 (Syntaxin-1A homolog): (allele) WBPaper00032190
- unc-77 (Sodium leak channel NALCN): (allele) WBPaper00031592

Further genes annotated to more specific terms (7):
dys-1 rab-3 syd-9 dyb-1 dyc-1 syd-2 apa-2

Phenotype: evoked postsynaptic current variant
Variations in the synaptic currents that are elicited by firing an action potential in a population of axons, compared to control.
Identifier: WBPhenotype:0001316
Parent terms: is a current measurement variant
Child terms with annotated genes: evoked postsynaptic amplitude reduced (9)
